bZIP44 binding targets
Arabidopsis thaliana, Plant Cistrome DAP-seq (O'Malley et al. 2016)

Family: bZIP
Product: basic leucine-zipper 44
GEO sample: GSM1925801
Assay: DAP-seq on PCR-amplified, unmethylated leaf genomic DNA
Peaks: 791
Target rule: peak summit from 1,000 bp upstream to 200 bp downstream of the gene start

Genes with a peak near their start (492):
AAE14, AAP7, ABCC13, ABCF2, ABCG25, ABIL1, ACD2, ACR1, ACR6, ACX2, AGT2, AMY3, ANTR2, APK2B, APS1, AT1G03260, AT1G03270, AT1G03440, AT1G04420, AT1G05805, AT1G07030, AT1G11230, AT1G11480, AT1G11880, AT1G12451,
AT1G12600, AT1G13640, AT1G13820, AT1G18270, AT1G18770, AT1G18773, AT1G19680, AT1G21326, AT1G21510, AT1G21680, AT1G23040, AT1G23440, AT1G23830, AT1G26665, AT1G26790, AT1G27470, AT1G27480, AT1G28530, AT1G28540, AT1G28680, AT1G31150, AT1G33600, AT1G34420, AT1G44000, AT1G50732,
AT1G52220, AT1G52325, AT1G52590, AT1G52600, AT1G53025, AT1G53340, AT1G53400, AT1G54310, AT1G58265, AT1G61240, AT1G61370, AT1G62420, AT1G63290, AT1G63860, AT1G63880, AT1G64050, AT1G64065, AT1G67480, AT1G69570, AT1G69890, AT1G72190, AT1G73560, AT1G73570, AT1G73875, AT1G74730,
AT1G75490, AT1G75620, AT1G75730, AT1G75800, AT1G76020, AT1G76600, AT1G77220, AT1G77810, AT1G78020, AT1G78995, AT1G79160, AT1G80550, AT1G80555, AT1G80850, AT2G01023, AT2G01554, AT2G01900, AT2G05430, AT2G07687, AT2G08986, AT2G15555, AT2G19210, AT2G20250, AT2G21030, AT2G21040,
AT2G21960, AT2G22080, AT2G22145, AT2G23790, AT2G24130, AT2G25430, AT2G27330, AT2G27340, AT2G28940, AT2G28990, AT2G29628, AT2G31790, AT2G35880, AT2G36030, AT2G39170, AT2G39320, AT2G39865, AT2G39870, AT2G39950, AT2G40350, AT2G40400, AT2G40600, AT2G41190, AT2G41710, AT2G42750,
AT2G43240, AT2G43480, AT2G45720, AT2G45820, AT2G46630, AT2G46787, AT2G48030, AT3G01570, AT3G01572, AT3G01850, AT3G01860, AT3G03680, AT3G05260, AT3G06570, AT3G06750, AT3G07150, AT3G08650, AT3G11395, AT3G11780, AT3G11800, AT3G12210, AT3G13310, AT3G13670, AT3G13980, AT3G14160,
AT3G15548, AT3G15550, AT3G16117, AT3G16120, AT3G20015, AT3G20170, AT3G20340, AT3G22968, AT3G22970, AT3G23080, AT3G23700, AT3G24180, AT3G28430, AT3G28590, AT3G29720, AT3G31910, AT3G42380, AT3G46720, AT3G48390, AT3G51200, AT3G52060, AT3G52070, AT3G53400, AT3G53402, AT3G53850,
AT3G54500, AT3G56320, AT3G56330, AT3G56350, AT3G56360, AT3G56600, AT3G57970, AT3G58140, AT3G58440, AT3G58450, AT3G59340, AT3G59350, AT3G61260, AT3G61930, AT4G00695, AT4G01130, AT4G01860, AT4G01865, AT4G02940, AT4G03010, AT4G03340, AT4G08330, AT4G09620, AT4G09750, AT4G10730,
AT4G13010, AT4G13530, AT4G14720, AT4G14900, AT4G15470, AT4G16630, AT4G17540, AT4G18580, AT4G18590, AT4G18920, AT4G19130, AT4G19140, AT4G19550, AT4G21310, AT4G21926, AT4G25620, AT4G26450, AT4G29390, AT4G29400, AT4G29610, AT4G29905, AT4G31330, AT4G31510, AT4G32480, AT4G32670,
AT4G33980, AT4G34840, AT4G35720, AT4G36600, AT4G36820, AT4G37240, AT4G37895, AT4G38060, AT4G38401, AT4G38410, AT4G38810, AT4G40011, AT5G02090, AT5G05250, AT5G06220, AT5G07090, AT5G09940, AT5G10340, AT5G11870, AT5G15500, AT5G15510, AT5G16110, AT5G16120, AT5G16375, AT5G17750,
AT5G18850, AT5G19390, AT5G23890, AT5G24580, AT5G26673, AT5G39350, AT5G39535, AT5G40660, AT5G40670, AT5G40945, AT5G41050, AT5G41060, AT5G42050, AT5G42680, AT5G43550, AT5G44860, AT5G45660, AT5G45740, AT5G45745, AT5G47180, AT5G47190, AT5G47400, AT5G47590, AT5G49540, AT5G51110,
AT5G51830, AT5G52430, AT5G52950, AT5G52960, AT5G52980, AT5G52990, AT5G53910, AT5G54540, AT5G55950, AT5G57100, AT5G58800, AT5G59740, AT5G59990, AT5G61190, AT5G62420, AT5G64980, AT5G65120, AT5G66050, AT5G67140, AT5G67410, ATAF1, ATATH8, ATG8G, ATLP-1, ATS3,
ATSDI1, BAK1, BAM1, BAM4, BBD1, BBX27, BBX29, BGLU43, BOR5, BRU6, BT2, c-NAD-MDH1, CALS1, CALS5, CAM2, CaS, CAT2, CCB3, CDF1, CDF2, CEJ1, CID6, CIPK16, ckl4, CLA1,
CLH1, CLS, CLT1, COR27, COR314-TM2, CPI1, CPK15, CSP3, CYCT1;2, CYP705A5, DAL1, DEAR2, DHDPS1, DIN10, DREB2C, DRT112, DUF6, EMB2766, EMB975, EME1B, ENDO5, EPR1, ERD2, ERF15, ETP1,
EXLA2, EXPA2, FBS1, FH6, FMO, FUT4, GAPCP-1, GBF2, GDPD2, GH3.1, GLYI4, GolS10, GPX8, GRP2, GTE8, HAOX2, HCF244, HDG12, HEME2, HGO, HIT3, HPR, HSA32, HSL1, IKU1,
IMD2, IQD5, IWS1, KICP-02, KUP3, LDOX, LHCB5, LTO1, MAN7, MAPKKK18, MBD7, MC4, MCCA, MEE62, MEF20, MIPS1, MIR172b, MKK10, MRL1, MYB105, NAC032, NAC089, NF-YB5, NF-YC9, NTL8,
ORP1C, OTLD1, OTP81, p24beta2, PABN1, PDIL1-6, PDIL2-2, PETE1, PEX12, PGR5-LIKE A, PI4K GAMMA 7, PIP5K6, PLPB, PMEPCRF, POP2, PPD1, PRA1.A3, PRR3, PRR5, PRR9, PSAE-1, PSAE-2, PSAH-1, PSAH2, PSAN,
PSB28, PSBP-1, PSBR, PSI-P, PTAC16, PUB9, PUM18, PYRB, RAB1A, RAB1C, RAB28, RABA1c, RABA2c, RIBA2, RIBA3, RLP1, ROPGEF6, RPA70C, RPL27, RPN12b, RPS2, RSH3, RVE1, RVE2, scpl17,
SDG14, SEC22, SEN1, SEX4, SHL1, SKIP6, SMO1-2, SNRK2.7, SPHK1, SPHK2, SQE6, SRF2, SRG3, SSP5, STP14, STY17, STY8, SULTR1;2, SYN2, TAF14, TBL27, TBP1, TET2, THIC, Tic22-III,
Tic62, TIM17-1, TOC1, TOC132, TRFL3, U3D, UBC18, UNE18, VAB1, VPS41, WNK6, WOX5, WRKY51, XTH6, XTH9, ZFHD1, ZIFL2
